Organism: Xenopus laevis
Source: Gene Ontology annotations
Aspect: molecular function
Evidence codes: IEA electronic annotation

Genes annotated directly (1):
- cyp4v2.L (cytochrome P450 family 4 subfamily V member 2, gene 1 L homeolog): enables, IEA

GO term: long-chain fatty acid omega-hydroxylase activity
Catalysis of the reaction: an omega-methyl-long-chain fatty acid + O2 + reduced [NADPH--hemoprotein reductase] = an omega-hydroxy-long-chain fatty acid + H+ + H2O + oxidized [NADPH--hemoprotein reductase]. A long-chain fatty acid has an aliphatic tail containing 13 to 22 carbons.
Identifier: GO:0102033
Parent terms: is a fatty acid omega-hydroxylase activity
